Phenotype: Hypouricemia
Organism: Homo sapiens
Source: Human Phenotype Ontology gene annotations
The concentration of uric acid in the blood circulation is below the lower limit of normal.
Identifier: HP:0003537
Synonyms: Decreased uric acid concentration; Decreased uric acid level; Decreased uric acid level in blood; Low blood uric acid levels; Reduced uric acid concentration; Reduced uric acid level
Parent terms: is a Azotemia; is a Abnormal circulating nucleobase concentration

Genes with this phenotype in their diseases (17):
- PRPS1 (phosphoribosyl pyrophosphate synthetase 1): Lethal ataxia with deafness and optic atrophy (ORPHA:1187, frequent)
- MOCOS (molybdenum cofactor sulfurase): xanthinuria type II (OMIM:603592, 2/2)
- HNF4A (hepatocyte nuclear factor 4 alpha): Fanconi renotubular syndrome 4 with maturity-onset diabetes of the young (OMIM:616026)
- SLC2A9 (solute carrier family 2 member 9): hypouricemia, renal, 2 (OMIM:612076); Hereditary renal hypouricemia (ORPHA:94088, obligate)
- MOCS1 (molybdenum cofactor synthesis 1): sulfite oxidase deficiency due to molybdenum cofactor deficiency type A (OMIM:252150)
- SLC22A12 (solute carrier family 22 member 12): hypouricemia, renal 1 (OMIM:220150, 3/3); Hereditary renal hypouricemia (ORPHA:94088, obligate)
- XDH (xanthine dehydrogenase): xanthinuria type I (OMIM:278300, 4/4)
- GATM (glycine amidinotransferase): Primary Fanconi renotubular syndrome (ORPHA:3337, frequent)
- EHHADH (enoyl-CoA hydratase and 3-hydroxyacyl CoA dehydrogenase): Primary Fanconi renotubular syndrome (ORPHA:3337, frequent)
- SLC34A1 (solute carrier family 34 member 1): Primary Fanconi renotubular syndrome (ORPHA:3337, frequent)
- NDUFAF6 (NADH:ubiquinone oxidoreductase complex assembly factor 6): Primary Fanconi renotubular syndrome (ORPHA:3337, frequent)
- CTNS (cystinosin, lysosomal cystine transporter): Juvenile nephropathic cystinosis (ORPHA:411634, occasional)
- SLC2A2 (solute carrier family 2 member 2): glycogen storage disease due to GLUT2 deficiency (OMIM:227810)
- GPHN (gephyrin): sulfite oxidase deficiency due to molybdenum cofactor deficiency type C (OMIM:615501, 1/1)
- ATP7B (ATPase copper transporting beta): Wilson disease (OMIM:277900, 1/1)
- PNP (purine nucleoside phosphorylase): Purine nucleoside phosphorylase deficiency (ORPHA:760, frequent); purine nucleoside phosphorylase deficiency (OMIM:613179, 1/1)
- MOCS2 (molybdenum cofactor synthesis 2): sulfite oxidase deficiency due to molybdenum cofactor deficiency type B1 (OMIM:252160, 1/1)
